# B-1 B cell differentiation

Organism: Rattus norvegicus
Source: Gene Ontology annotations
Aspect: biological process
Evidence codes: ISO sequence orthology

The process in which a hemopoietic stem cell acquires the specialized features of a B-1 B cell. B-1 B cells are a distinct subset of B cells characterized as being CD5 positive, found predominantly in the peritoneum, pleural cavities, and spleen, and enriched for self-reactivity.

Genes annotated directly (2):
- Malt1 (MALT1 paracaspase): acts upstream of or within, ISO
- Cd19 (CD19 molecule): involved in, ISO

Further genes annotated to more specific terms (5):
Nfatc1, Plcl2, Dpp4, Cmtm7, Slamf8

Identifier: GO:0001923
Synonyms: B-1 B lymphocyte differentiation; B-1 B-cell differentiation; B-1 B-lymphocyte differentiation
Parent terms: is a mature B cell differentiation
Child terms with annotated genes: B-1 B cell lineage commitment (1); B-1a B cell differentiation (4)
